# 2-STYRYL-QUINOLINE

Organism: Homo sapiens
Source: DGIdb

Targets (4):
- GLP1R (glucagon like peptide 1 receptor): DTC
- NFE2L2 (NFE2 like bZIP transcription factor 2): DTC
- NPC1 (NPC intracellular cholesterol transporter 1): DTC
- RAB9A (RAB9A, member RAS oncogene family): DTC
